# GO0009948 anterior posterior axis specification

Organism: Homo sapiens
Source: miEAA, miRWalk GO mature

microRNAs (33):
hsa-let-7b-5p, hsa-miR-1226-3p, hsa-miR-124-3p, hsa-miR-128-3p, hsa-miR-1301-3p, hsa-miR-148b-3p, hsa-miR-149-5p, hsa-miR-155-5p, hsa-miR-181a-5p, hsa-miR-186-5p, hsa-miR-192-5p, hsa-miR-195-5p, hsa-miR-196a-5p, hsa-miR-200a-3p, hsa-miR-214-3p, hsa-miR-215-5p, hsa-miR-221-3p, hsa-miR-24-3p, hsa-miR-26b-5p, hsa-miR-30a-5p, hsa-miR-30b-5p, hsa-miR-331-3p, hsa-miR-335-5p, hsa-miR-340-5p, hsa-miR-34a-5p,
hsa-miR-375-3p, hsa-miR-484, hsa-miR-532-3p, hsa-miR-590-3p, hsa-miR-744-5p, hsa-miR-92a-3p, hsa-miR-92b-3p, hsa-miR-99a-5p
